# PD135195

Organism: Homo sapiens
Source: Probes & Drugs

Targets (4):
- JAK1 (Janus kinase 1): covalent; biochemical pActivity 6.68
- JAK2 (Janus kinase 2): covalent; biochemical pActivity 6.06
- JAK3 (Janus kinase 3): covalent; biochemical pActivity 7.13
- TYK2 (tyrosine kinase 2): covalent; biochemical pActivity 5.53
